Organism: Pseudomonas aeruginosa PAO1
Source: Gene Ontology annotations
Aspect: biological process
Evidence codes: IEA electronic annotation

Genes annotated directly (1):
- PA1516 (hypothetical protein): involved in, IEA

Further genes annotated to more specific terms (4):
- alc (allantoicase)
- arcC (carbamate kinase)
- PA0444 (allantoate amidohydrolase)
- PA1514 (ureidoglycolate hydrolase)

GO term: allantoin metabolic process
The chemical reactions and pathways involving allantoin, (2,5-dioxo-4-imidazolidinyl)urea, an intermediate or end product of purine catabolism.
Identifier: GO:0000255
Synonyms: allantoin metabolism
Parent terms: is a metabolic process
Child terms with annotated genes: allantoin catabolic process (4)
